positive regulation of ion transmembrane transporter activity
Homo sapiens, Harmonizome dataset GO Biological Process Annotations

Any process that activates or increases the activity of an ion transporter. (Gene Ontology, GO_0032414)

Link: http://amigo.geneontology.org/amigo/term/GO:0032414
Set type: biological process
Association: gene-biological process associations from curated gene annotations
Measurement: association by literature curation

Genes (48):
ACTN2 ACTN4 ADRB1 AKAP6 AKAP9 ANK2 ANK3 ASIC2 ATP1B1 ATP1B2 ATP1B3 CFTR CHP1 CRACR2A CTSS DMD DRD4 GAL GALR2 GLRX GSTM2 GSTO1 HAP1 HTT IKBKB
JPH2 KCNJ11 NEDD4L NKX2-5 NLGN3 NOS1AP NPPA PKD2 PLCG2 RELN RNF207 RYR2 S100A1 SHANK3 SLC9A1 STIM1 STIM2 TCAF1 TESC TRDN TRPC6 WNK2 WNK3
